positive regulation of telomerase activity (GO:0051973)
Rattus norvegicus, miEAA, GO Annotations indirect mature

microRNAs (8):
rno-let-7a-5p rno-miR-1-3p rno-miR-135a-5p rno-miR-146a-5p rno-miR-146b-5p rno-miR-18a-5p rno-miR-200a-3p rno-miR-290
